G protein-coupled adenosine receptor activity (GO:0001609)
Homo sapiens, miEAA, GO Annotations indirect mature

microRNAs (16):
hsa-miR-103a-3p hsa-miR-107 hsa-miR-15a-5p hsa-miR-15b-5p hsa-miR-16-5p hsa-miR-188-5p hsa-miR-195-5p hsa-miR-204-5p hsa-miR-211-5p hsa-miR-324-5p hsa-miR-424-5p hsa-miR-497-5p hsa-miR-548e-5p hsa-miR-6832-3p hsa-miR-6838-5p hsa-miR-6866-3p
